Gene list: RBPJ (mouse)
Species: Mus musculus
Database: Enrichr library TRANSFAC and JASPAR PWMs
Set type: genes with a predicted binding motif of a transcription factor near the promoter
Resource: http://jaspar.genereg.net/html/DOWNLOAD/

Genes (1730):
0610030E20Rik Marchf1 1700067P10Rik 1810009J06Rik 2310030G06Rik 2610528J11Rik 2700049A03Rik 4921509C19Rik 4930519G04Rik 4933402N03Rik 4933427D14Rik Septin5 5730409E04Rik 6030458C11Rik 6430548M08Rik 9130401M01Rik A530016L24Rik AA415398 AA960436 Aadat Aard Aatk Abat Abca6 Dcc Abcc6
Abcd3 Abhd10 Ablim2 Abraxas1 Acaa2 Accsl Ache Ackr5 Acly Acot8 Acrbp Acsbg2 Acsl1 Acsl5 Adam18 Adam2 Adam3 Adam9 Adamts20 Adamtsl4 Adgrb2 Adgrg2 Adissp Adora2b Aebp1
Afg1l Agtpbp1 Ahi1 Ahr AI314976 AK010878 Akap4 Alg12 Alk Alox12 Ambp Amph Ankar Ankfy1 Ankrd33b Ankrd34a Ankrd39 Ankrd42 Ankrd53 Ankrd6 Ankrd68 Ano3 Antkmt Anxa4 Ap4b1
Ap5z1 Apcdd1 Aplp2 Apoe Aqp11 Aqp3 Areg Arf4 Arfgef2 Arhgap27 Arhgef10l Arhgef40 Arid2 Arid3a Arid3c Armc3 Armcx2 Arpp19 Arpp21 Arrb2 Art4 Arv1 Asb2 Asb4 Ascl2
Ash2l Asic2 Asrgl1 Astl Atad3a Atat1 Atcay Atf6 Atm Atp11c Atp13a3 Atp2b2 Atp4a Atp6ap1l Atp6v1g2 Atp6v1h Atrnl1 Atxn1 Atxn10 Atxn1l Atxn2 AU021092 Auts2 Aven Avpr2
AW112010 AW549877 AW554918 B230217C12Rik B3galt5 B3gnt8 B4galnt2 Baiap3 Bard1 Barhl1 Barx1 Barx2 Baz2a BB014433 Bbs1 Bbx BC003331 BC005561 BC006779 BC021785 BC024139 BC055111 BC057079 BC067068 BC096441
Bcan Bche Bcl2l12 Bcs1l Bhlhe22 Bhlhe23 Blk Blmh Bloc1s4 Bltp1 Bmpr1a Bmpr2 Boll Bpnt1 Brca1 Brpf1 Brpf3 Bscl2 Btbd17 Btf3 Btnl9 Bzw1 C1qb C2cd4c C3
C330018D20Rik C85492 Ca3 Cacng4 Cacng5 Cadm4 Calcr Camk1d Camta1 Capsl Capstert Capzb Carmil3 Casp12 Casq2 Cbarp Cbln1 Cbln3 Cbr1 Cbs Cbx5 Ccdc112 Ccdc134 Ccdc159 Ccdc169
Ccdc170 Ccdc18 Ccdc27 Ccdc51 Ccdc59 Ccdc69 Ccdc81 Ccnd1 Ccni Ccnk Ccr6 Cct3 Cct5 Cd109 Cd1d1 Cd22 Cd3e Cd82 Cd9 Cd99l2 Cdc40 Cdc42ep2 Cdc5l Cdca7 Cdcp1
Cdh11 Cdh4 Cdk5 Cdk6 Cdkn2a Cdo1 Cdon Ceacam20 Cebpz Cenatac Cenpe Cenpl Cerkl Cers2 Ces2f Ces5a Cfap45 Cfap52 Cfap57 Cfap69 Cfap91 Cfap97d1 Cfb Cftr Chac1
Chchd1 Chchd2 Chd7 Chd9 Chek2 Chmp1b Chsy3 Cib2 CK137956 Clcf1 Cldn14 Cldn3 Cldn4 Clec12b Clec3b Clec4a2 Clpp Cmklr2 Cmtm2a Cmtm2b Cmtm4 Cmtm6 Cmtr1 Cnih3 Cnpy2
Cnpy4 Cntf Cntnap2 Cntnap5b Cntrl Coa5 Cog8 Col16a1 Col17a1 Col28a1 Comt Cop1 Cops3 Coq10a Coq2 Coro1b Cox7b Cpa6 Cpne5 Crb3 Crbn Creb3 Creld1 Cs Csf3r
Csn2 Csnk1g1 Csnk2b Csrnp2 Csrp1 Cst9 Scp2 Ctdspl Ctf1 Cth Ctnna3 Ctnnbl1 Ctnnd1 Cts3 Ctsc Ctsg Ctsk Ctsm Cuedc1 Cul3 Cux1 Cwc22rt1 Cwc22rt2 Cwc22rt3 Cwc22rt4
Cwc22rt5 Cwc22rt6 Cwc22rt7 Cxcl12 Cxcl9 Cxcr1 Cxcr4 Cxxc4 Cyb5r1 Cyp1b1 Cyp21a1 Cyp2a12 Cyp2b23 Cyp2j6 Cyp2r1 Cyp4a14 Cyren Dagla Daglb Dars2 Dcaf1 Dcaf12l2 Dcakd Dcdc2b Dclk2
Dctd Dcun1d1 Dcun1d4 Ddx39b Ddx52 Defb30 Defb36 Defb51 Dek Dennd1b Dhcr7 Cit Dhfr Dhps Dhrs3 Dhrs7b Dido1 Dipk1c Disp3 Dixdc1 Dkk3 Dlgap2 Dlgap3 Dlgap4 Dmac2
Dmrt2 Dmrtc2 Dnaaf5 Dnaaf6 Dnaaf6rt Dnah2 Dnai3 Dnali1 Dnmt3a Doc2b Dock4 Dock8 Dolk Dot1l Gpt Dph1 Dqx1 Dr1 Drc12 Drd2 Drd4 Dst Dtx3 Dusp15 Dusp3
Dysf Dzip1l E330034G19Rik Eaf1 Eaf2 Ebna1bp2 Edn1 Efcab10 Efhb Eif3k Eif4a1 Eif5 Eif5a Elavl3 Elp1 Emg1 En1 Endou Enpp5 Ensa Entpd4 Epb41 Epb41l2 Epb41l4a Epcam
Ephx2 Eppk1 Erbb3 Erbin Ercc6 Esp1 Esp36 Esrp2 Etfa Etnk2 Etv1 Etv5 F3 Fabp6 Fads6 Fam110a Fam135b Fam163a Fam168b Fam169a Fam184b Fam187a Fam199x Fam20b Fam219b
Fam47e Fam50a Fam50b Fam78a Fam81a Fam89a Fancl Fbll1 Fbln2 Fbn1 Fbxl19 Fbxl5 Fbxo2 Fbxo25 Fbxo44 Fbxw18 Fbxw7 Fcer1a Fen1 Ffar2 Ffar4 Fgd3 Fgd4 Fgf15 Fgf22
Fgfr2 Fgl2 Fhdc1 Fhl5 Filip1 Fkbp15 Flad1 Flrt3 Foxg1 Foxk1 Foxn4 Foxp3 Fpgs Fras1 Frk Frmd4a Frmd6 Frzb Fstl4 Fstl5 Fundc2b Fut1 Fxr1 Fxyd4 Fxyd6
G0s2 Gab1 Gab3 Gadd45b Gask1b Gatad2a Gcg Gcm2 Gcnt2 Gdf3 Gdpd1 Gdpd5 Gem Gemin7 Gen1 Get1 Gfi1 Gfra4 Gid8 Gja1 Gja3 Gja6 Gja8 Gk Gk2
Gk5 Glipr2 Glis2 Gm10136 Gm10731 Gm11545 Gm14137 Gm14326 Gm15114 Gm1604b Gm16451 Gm2663 Gm3604 Gm4567 Gm5082 Gm5617 Gm5878 Gm5938 Gm6034 Gm7616 Gm8369 Gna12 Gnas Gnb2 Gne
Gng11 Gnl1 Gnrhr Golm1 Gpa33 Gpalpp1 Gpank1 Gpat3 Gpd2 Gpkow Gpm6a Gpr101 Gpr108 Gpr142 Gpr151 Gpr155 Gpr160 Gpr19 Gpr35 Gprin1 Gpsm2 Grb2 Grhl3 Grin3b Grpel1
Grsf1 Gspt2 Gsx1 Gtpbp10 Ngb Gucy1a1 Gucy2c Gypc Gzmm H1f2 H1f6 H2-M2 H2-T22 H2ac20 H2bc18 H2bc21 H3c3 H4c12 Hagh Havcr2 Hbb-bh1 Hbb-bh2 Hcar1 Hcls1 Hdac3
Heatr6 Heatr9 Henmt1 Hes1 Hey1 Hey2 Heyl Hic2 Hivep2 Hlcs Hmces Hmg20a Hmgb4 Hmgcl Hmgn1 Hmgxb3 Homer2 Hoxb2 Hoxb3 Hoxb9 Hoxc10 Hs6st1 Hscb Hsd17b12 Hsd17b4
Hsd3b2 Hsd3b6 Hsp90aa1 Hspa13 Hunk Hyls1 Iars2 Icam2 Ide Idi1 Ifnb1 Ifrd2 Ift70b Ift80 Iftap Igfbp2 Igfbp5 Igflr1 Igsf1 Igsf9 Ikbkb Ikzf3 Il10rb Il1r2 Il1rapl2
Il1rn Il20rb Ilkap Ing1 Ing4 Inhbb Inip Inpp1 Insc Ints3 Ipcef1 Iqgap1 Iqub Irag1 Irf2 Irf2bpl Irf7 Irs1 Irs3 Irx1 Irx6 Isg15 Isl2 Isoc2b Isy1
Itga5 Itprid1 Izumo1 Jag1 Jarid2 Kansl2 Kansl3 Kat6a Kat8 Katna1 Kazn Kcna4 Kcnab3 Kcnd2 Kcnj14 Kcnj2 Kcnk10 Kcnk6 Kctd10 Kdm5a Kdr Keap1 Kif20a Kif20b Kir3dl2
Kirrel2 Kit Klc1 Klf14 Klf3 Klf9 Klhl15 Klhl20 Klhl34 Klk13 Kplce Kpna7 Krt222 Krt36 Krt73 Krtap1-3 Krtap26-1 L3mbtl3 Lactb2 Lad1 Lair1 Lasp1 Lbh Lce1e Lce1g
Lce1i Lce3c Lclat1 Lcn12 Ldlrad1 Lefty1 Leng9 Lepr Leprotl1 Lfng Lgmn Lhfpl5 Lhx9 Lif Lifr Limd1 Lin28a Lingo2 Lipa Lipc Lman2 Lmo3 Lmo7 LOC100039574 LOC100039614 LOC100039810
LOC100040022 LOC100040031 LOC100040160 LOC100040911 LOC100041223 LOC100041256 LOC100042428 LOC100233207 LOC100504608 LOC382133 Loxl1 Lpar2 Lpar3 Lpin2 Lrch3 Lrp10 Lrp6 Lrp8 Lrr1 Lrrc19 Lrrc63 Lrrc74b Lsamp Lst1 Ltbp1
Ly86 Lyl1 Lypd2 Lypla2 Lysmd4 Macrod1 Mad2l2 Madcam1 Madd Magi1 Magt1 Mamdc2 Maml2 Map3k13 Map4k1 Mapk6 Mark3 Mas1 Mast3 Mat2a Matn3 Matn4 Mau2 Mbd2 Mbd3l1
Mbl1 Lpcat4 Mchr1 Mcm10 Mcm5 Me2 Meak7 Mecr Med10 Med14 Megf11 Mep1a Mettl1 Mettl6 Mex3c Mfge8 Mfsd2b Mgat4a Mgat4d Micos13 Mid1 Mindy1 Mkrn2os Mllt11 Mmd2
Mnmip1 Mgat2 Morc3 Morf4l1 Mospd3 Mpp4 Mrc1 Mrgbp Mrgprb3 Mroh7 Mrpl24 Mrpl3 Mrpl47 Mrpl50 Mrpl53 Mrpl55 Mrps30 Mrtfa Ms4a15 Msgn1 Msi1 Msl2 Msrb1 Msrb3 Mt1
Mt4 Mta3 Mterf2 Mthfd1l Mtm1 Mtmr12 Mttp Mtus1 Muc2 Muc5ac Mvb12a Mxra8 Mybpc2 Myh11 Myl10 Myl4 Myl7 Mymk Myo3b Myo9a Myod1 Naa11 Naa35 Nadsyn1 Naip5
Naip7 Nap1l1 Nap1l4 Napa Narf Nat8f4 Nat9 Nav1 Nbr1 Ncaph2 Ndor1 Ndufa2 Ndufaf7 Ndufb9 Ndufs1 Nectin2 Nectin4 Nelfa Nelfcd Nenf Net1 Neurod4 Nfkbie Nfkbiz Nfx1
Ngef Nherf1 Nhs Nip7 Nipsnap3a Nkain2 Nkapl Nkx2-1 Nkx2-3 Nlrp3 Nlrp4e Nlrx1 Nmbr Myc Nol4 Nos1 Nos2 Nosip Notch1 Npas3 Nphs1 Nptn Nqo1 Nr2f6 Nrbp2
Nrdc Nrm Nrxn2 Nsfl1c Nsun2 Nt5c3 Ntn5 Ntpcr Ntrk3 Nudt19 Nudt9 Nufip1 Nup155 Nup62cl Nxpe4 Obscn Obsl1 Ogfrl1 Ogg1 Olfml2a Olfr100 Or10ad1b Or10p1 Or10v9 Or12d14-ps1
Or12d2 Or12j3 Or13e8 Or13p10 Or13p3 Or1ab2 Or1j17 Or1j20 Or3a4 Or4d2 Or4f47 Or4f7 Or4n5 Or4s2b Or4x15 Or51a24 Or51f1 Or51f1e Or52a5 Or52e15 Or52e4 Or56b1b Or5ar1 Or5b104 Or5b106
Or5b3 Or5b96 Or5k14 Or5m12 Or5p4 Or5p62 Or5p63 Or6ae1 Or6c66 Or8b38 Or8b43 Or8b56 Or8c20 Or8d4 Or8g28 Orc4 Orm1 Osbpl3 Oser1 Osgep Otos Ovca2 Oxr1 P2rx4 P2rx6
P2rx7 P2ry4 P3h3 Pacs1 Paics Pak4 Papss1 Pard3 Pard3b Parg Parp1 Parp3 Parvg Patj Patl1 Pax8 Pbp2 Pcbp1 Pcdh17 Pcdha10 Pcdha12 Pcdhac2 Pcdhb12 Pcdhb17 Pcdhga3
Pcdhgb8 Pcf11 Pcsk6 Pde4b Pde5a Pde6c Pdha1 Pdzd4 Pdzd8 Pdzrn3 Peak1 Pex6 Pfkfb2 Pgcka1 Pgk1 Pgp Phactr3 Phactr4 Phaf1 Pheta1 Phf11 Phf11d Phf7 Phf8 Phip
Phlda1 Phyhip Pigk Pik3ap1 Pik3cd Pik3r3 Pikfyve Pip4p1 Pip5k1a Pip5k1b Pir Pitpnm1 Pkdcc Pkdrej Pkia Plat Plb1 Plcd4 Plcl2 Plec Plekhh3 Plekho1 Plet1 Plk2 Plpp6
Plrg1 Pls3 Plscr1 Plvap Pmf1 Pnkp Pnldc1 Pnrc1 Poc1b Polr1d Rbp4 Polr2g Polr3g Polr3gl Pot1a Pot1b Ppa1 Ppat Ppbp Ppef1 Ppfia4 Pphln1 Ppie Ppil1 Ppm1d
Ppme1 Ppp1r14c Ppp1r16b Ppp1r3b Ppp1r3d Ppp1r3f Ppp1r7 Ppp1r9b Ppp2r3d Ppp3r2 Ppp4r2 Ppp6r2 Ppp6r3 Ppt2 Pramel15 Pramel19 Pramel21 Prcd Prdm12 Prep Prickle2 Primpol Prmt1 Prmt2ip Procr
Prok2 Prpf19 Prr3 Prrc2c Prrg2 Prrt2 Prss42 Prss8 Prune1 Psd3 Psen1 Psenen Psmd2 Psmf1 Pspc1 Ptbp3 Ptcra Ptger3 Ptgfr Ptgr3 Ptgs2 Ptpn1 Lars1 Ptprs Ptpru
Pum3 Purg Pwwp3a Pxt1 Tns1 Pyroxd1 Qser1 Rab13 Rab20 Rab31 Rab3c Rab43 Rab6b Rab7 Rabl2 Racgap1 Rad54l2 Rad9a Raf1 Rai14 Rangap1 Rap2b Rapgef2 Rapgef3 Rara
Rarres2 Rasgrp2 Rasgrp3 Rasl11b Rbbp7 Rbfox1 Rbfox3 Rbm14 Rbm4b Rbm7 Rbmxl1 Rbpj Rbpjl Rcan1 Rcn2 Rdh11 Pan2 Rdh5 Reep2 Reg3g Relch Resp18 Rest Retreg1 Rev1
Rexo4 Rftn1 Rfx6 Rgl1 Rgl2 Rgs9 Rhbdd1 Rhbg Rhog Rhot2 Ribc1 Ring1 Rlig1 Rnaseh2b Rnd1 Rnf112 Rnf121 Rnf138 Rnf14 Rnf180 Rnf181 Rnf2 Rp9 Rpa3 Rpl14
Rpl22l1 Rpl23a Rpl27a Rpl35a Rprd1a Rps11 Rps15a Rps2 Rps27 Rps27rt Rps3 Rragb Rras2 Rrp8 Rrp9 Rs1 Rsph14 Rtcb Rtn4r Rtp1 Ruvbl2 S100pbp Saa1 Sack1e Samd4
Satl1 Saxo4 Scap Cd36 Scel Scgb1a1 Scgb3a2 Scimp Scn2b Sctr Scube2 Sdhaf3 Sec14l2 Selenow Sem1 Sema3c Sema5b Senp5 Sepsecs Serpinb1a Sf3b3 Sf3b4 Sf3b5 Sgsm2 Sh2d4a
Sh3tc2 Shank2 Shpk Siah1a Sidt2 Siglecg Sil1 Sim1 Sim2 Sinhcaf Sirt4 Skint2 Skint3 Skint7 Slamf7 Slc10a1 Slc10a5 Slc12a8 Slc14a2 Slc16a12 Slc17a1 Slc1a1 Slc23a3 Slc25a23 Slc26a4
Slc2a4 Slc2a9 Slc30a3 Slc30a4 Slc30a9 Slc35c1 Slc35d3 Slc35e3 Slc35f6 Slc38a12 Slc38a2 Slc38a9 Slc41a1 Slc43a2 Slc45a3 Slc5a5 Slc7a10 Slc8a1 Slc9a1 Slc9a2 Slco1a5 Slco4a1 Slitrk3 Slx1b Slx4
Smad4 Smarce1 Smc1a Smc3 Smco3 Smg8 Smim33 Snap25 Snapc5 Sncaip Snip1 Snrpf Snrpg Snta1 Snu13 Sobp Sorbs1 Sorcs3 Sowahc Sox15 Sp7 Spatc1l Spcs2 Spcs3 Spdya
Specc1 Sphk1 Spidr Spmip5 Spryd4 Srbd1 Srgn Srpk3 Srsf1 Srsf10 Srsf3 Ss18 Ss18l1 Ssr3 Ssx2ip St6galnac4 Stap2 Stat1 Stat3 Stim2 Stk32a Stk40 Stmnd1 Stoml2 Stoml3
Stpg2 Stradb Stt3a Stx11 Stx4a Stx7 Stx8 Styxl2 Sugp1 Sumf2 Svep1 Sybu Sycp1 Syde1 Sync Synpo2l Synpr Syt1 Syt5 Taar1 Taf15 Taf2 Taf6 Tafa4 Tanc2
Taok2 Tardbp Tas2r118 Tas2r122 Tbc1d10a Tbc1d17 Tbc1d22a Tbc1d24 Tbc1d8 Tbc1d8b Tbcel Tbrg1 Tcaf2 Tceal7 Tcerg1l Tcf20 Tcf4 Tchp Tcp11l2 Tcp11 Tdrd7 Tdrkh Tent5b Tex12 Tex13b
Tex16 Tex30 Tex36 Tfam Tfap2a Tfap2c Tfb1m Tgfb1i1 Tgfb2 Tgtp1 Tha1 Thap12 Thoc3 Thoc7 Thrap3 Thrb Timm21 Timm23 Timm8a2 Timm9 Tjap1 Tlcd3b Tle3 Tlk2 Tln1
Tlr12 Tm9sf1 Tmc8 Tmed5 Tmeff1 Tmem101 Tmem102 Tmem131 Tmem132a Tmem161b Tmem170 Tmem179b Tmem18 Tmem183a Tmem190 Tmem258 Tmem267 Tmem52b Tmem67 Tmem68 Tmem94 Tmprss11g Tmprss13 Tmsb15a Tmtc2
Tnfaip8 Tnfrsf11a Tnfrsf18 Tnfrsf19 Tnfrsf9 Tnip1 Tnip3 Tnni3k Tnnt2 Tnpo3 Tob2 Tomm40l Lcp1 Tpbg Tpk1 Tpm1 Tprg1 Trappc9 Treml6 Trerf1 Triap1 Trim44 Trim46 Trim65 Trip10
Trip4 Trmt1 Trmt10c Trp73 Trpc2 Try10 Tsc22d1 Tshz1 Tsnaxip1 Tspan12 Tspan13 Tspan18 Tsr1 Ttc13 Ttc17 Ttc27 Ttc38 Ttc4 Ttll8 Tuba8 Tubgcp2 Tubgcp5 Txndc17 Txndc2 Txnl4b
Tyr Tyw1 U2af1l4 Ube2d1 Ube2dnl2 Ube2h Ubl3 Ubxn11 Uchl3 Ufsp2 Ugt2b37 Uhrf1 Unc13b Unc13c Unc50 Upk1a Uprt Uqcc1 Uqcc6 Uqcrc1 Uqcrc2 Usf1 Ush1g Usp14 Usp15
Usp2 Usp32 Usp39 Usp43 Usp49 Utp14b Uts2r V1rd18 V1rd19 Vamp8 Vcf1 Vma12 Vma21 Vmn1r100 Vmn1r107 Vmn1r111 Vmn1r112 Vmn1r113 Vmn1r114 Vmn1r115 Vmn1r116 Vmn1r117 Vmn1r118 Vmn1r119 Vmn1r121
Vmn1r123 Vmn1r125 Vmn1r127 Vmn1r128 Vmn1r129 Vmn1r130 Vmn1r131 Vmn1r132 Vmn1r135 Vmn1r137 Vmn1r138 Vmn1r139 Vmn1r142 Vmn1r143 Vmn1r148 Vmn1r155 Vmn1r157 Vmn1r159 Vmn1r160 Vmn1r163 Vmn1r165 Vmn1r166 Vmn1r172 Vmn1r179 Vmn1r181
Vmn1r193 Vmn1r198 Vmn1r205 Vmn1r22 Vmn1r24 Vmn1r240 Vmn1r241 Vmn1r242 Vmn1r243 Vmn1r245 Vmn1r246 Vmn1r247 Vmn1r248 Vmn1r249 Vmn1r250 Vmn1r252 Vmn1r253 Vmn1r254 Vmn1r255 Vmn1r256 Vmn1r257 Vmn1r258 Vmn1r259 Vmn1r260 Vmn1r58
Vmn1r70 Vmn1r83 Vmn1r91 Vmn1r93 Vmn1r94 Vmn1r95 Vmn2r55 Vmn2r81 Vmn2r82 Vmo1 Vsig8 Wars1 Wasf1 Wdhd1 Wdr25 Wdr35 Wdr37 Wdr44 Wdr46 Wfdc3 Wipf2 Wnt4 Wnt7b Wrn Wtip
Xirp1 Xkr4 Xkr5 Xkrx Xlr4a Xlr5a Xlr5b Xpr1 Xrn1 Xrra1 Ybey Ybx1 Ypel3 Ythdf1 Ythdf3 Ywhae Zbtb37 Zbtb46 Zbtb5 Zbtb7b Zc2hc1b Zc2hc1c Zc3h12c Zcchc2 Zdhhc16
Zdhhc21 Zeb1 Zfat Zfp1 Zfp1004 Zfp1006 Zfp1008 Zfp14 Zfp142 Zfp184 Zfp213 Zfp229 Zfp248 Zfp280c Zfp286 Zfp334 Zfp362 Zfp367 Zfp456 Zfp462 Zfp523 Zfp595 Zfp60 Zfp607b Zfp687
Zfp707 Zfp710 Zfp712 Zfp738 Zfp758 Zfp777 Zfp808 Zfp821 Zfp84 Zfp92 Zfp934 Zfp935 Zfp938 Zfp94 Zfp943 Zfp948 Zfp955a Zfp955b Zfp971 Zfp974 Zfpm1 Zfr2 Zgrf1 Zhx2 Zkscan4
Zkscan6 Znhit1 Zwilch
